GO term: L-aspartate transmembrane transporter activity
Species: Dictyostelium discoideum
Database: Gene Ontology annotations
Description: Enables the transfer of L-aspartate from one side of a membrane to the other. L-aspartate is the anion derived from aspartic acid.
Identifier: GO:0015183
Parent terms: is a acidic amino acid transmembrane transporter activity; is a L-amino acid transmembrane transporter activity; is a C4-dicarboxylate transmembrane transporter activity
Aspect: molecular function
Evidence codes: IBA biological aspect of ancestor

Genes annotated directly (1):
- mcfO (EF-hand domain-containing protein): enables, IBA
